LITAF
Homo sapiens, miEAA, miRTarBase mature

microRNAs (32):
- hsa-miR-124-3p
- hsa-miR-1255a
- hsa-miR-1255b-5p
- hsa-miR-127-5p
- hsa-miR-128-3p
- hsa-miR-1287-5p
- hsa-miR-15a-5p
- hsa-miR-15b-5p
- hsa-miR-16-5p
- hsa-miR-195-5p
- hsa-miR-2682-5p
- hsa-miR-27a-3p
- hsa-miR-320a-3p
- hsa-miR-320e
- hsa-miR-34b-5p
- hsa-miR-3714
- hsa-miR-375-3p
- hsa-miR-3928-5p
- hsa-miR-3978
- hsa-miR-4484
- hsa-miR-449c-5p
- hsa-miR-4712-3p
- hsa-miR-548an
- hsa-miR-6134
- hsa-miR-617
- hsa-miR-6744-5p
- hsa-miR-6768-3p
- hsa-miR-6806-3p
- hsa-miR-7-5p
- hsa-miR-7151-5p
- hsa-miR-8083
- hsa-miR-936
